Structure: bile duct epithelium
Species: Mus musculus
Database: Alliance of Genome Resources curated wild-type expression
Identifier: EMAPA:36838
Parent terms: part of bile duct
Child terms with annotated genes: extrahepatic bile duct epithelium (2); intrahepatic bile duct epithelium (15)
Aspect: anatomical structure

Genes expressed here (5):
- Adamtsl5 (ADAMTS-like 5): (TS22, immunohistochemistry) PMID:23010571
- Cd2ap (CD2-associated protein): (TS25, immunohistochemistry) PMID:18177421; (TS28, immunohistochemistry) PMID:18177421; 1 more
- Ctnnb1 (catenin beta 1): (TS26, immunohistochemistry) PMID:22613727; (TS20, immunohistochemistry) PMID:22613727
- Mmp7 (matrix metallopeptidase 7): (TS27, RNA in situ) PMID:7579699
- Sox17 (SRY (sex determining region Y)-box 17): (TS19, immunohistochemistry) PMID:29023691; (TS17, immunohistochemistry) PMID:29023691

Further genes annotated to more specific terms (14):
- Otc (ornithine transcarbamylase)
- Yap1 (yes-associated protein 1)
- Cdh1 (cadherin 1)
- Eppk1 (epiplakin 1)
- Ccn1 (cellular communication network factor 1)
- Sox9 (SRY (sex determining region Y)-box 9)
- Spp1 (secreted phosphoprotein 1)
- Krt19 (keratin 19)
- Hnf1b (HNF1 homeobox B)
- Krt18 (keratin 18)
- Cadm1 (cell adhesion molecule 1)
- Hhex (hematopoietically expressed homeobox)
- Anks6 (ankyrin repeat and sterile alpha motif domain containing 6)
- Krt8 (keratin 8)
